JPT2 (Homo sapiens): relations recorded in MSigDB transcription factor motif sets

JPT2 has its expression controlled by BPTF; FOXA2; FOXJ1; FOXO4; HMGA1; HNF1A; HOXA4; MECOM; POU3F1; POU6F1; STAT6; ZNF384.